# abnormality of the spinal cord

Organism: Homo sapiens
Source: Harmonizome dataset GWASdb SNP-Phenotype Associations
Set type: phenotype
Association: gene-phenotype associations by manual GWAS curation
Measurement: genetic association by data aggregation from genome-wide association and other genetic association studies

Genes (15):
- ADARB2 (adenosine deaminase RNA specific B2 (inactive))
- IL22RA2 (interleukin 22 receptor subunit alpha 2)
- CNTNAP2 (contactin associated protein 2)
- BRPF3 (bromodomain and PHD finger containing 3)
- CYP7A1 (cytochrome P450 family 7 subfamily A member 1)
- KCNH1 (potassium voltage-gated channel subfamily H member 1)
- DPYD (dihydropyrimidine dehydrogenase)
- ATP7B (ATPase copper transporting beta)
- ADRA1A (adrenoceptor alpha 1A)
- TNFRSF11A (TNF receptor superfamily member 11a)
- UTP14C (UTP14C small subunit processome component)
- NCK2 (NCK adaptor protein 2)
- ALG11 (ALG11 alpha-1,2-mannosyltransferase)
- SPACA7 (sperm acrosome associated 7)
- FHL3 (four and a half LIM domains 3)

Link: http://jjwanglab.org/gwasdb/gwasdb2/gwasdb2/go_trait/HP:0002143
